regulation of phosphate transmembrane transport
Candida albicans SC5314, Gene Ontology annotations

Any process that modulates the frequency, rate or extent of phosphate transmembrane transport.

Identifier: GO:2000185
Synonyms: regulation of phosphate membrane transport
Parent terms: is a regulation of phosphate transport; is a regulation of transmembrane transport
Regulates: regulates phosphate ion transmembrane transport
Aspect: biological process
Evidence codes: IEA electronic annotation

Genes annotated directly (1):
- TRY3 (Try3p): acts upstream of or within, IEA
